GO term: establishment of protein-containing complex localization to telomere
Species: Mus musculus
Database: Gene Ontology annotations
Description: The directed movement of a protein-containing macromolecular complex to a specific location in the telomeric region of a chromosome.
Identifier: GO:0097695
Synonyms: establishment of macromolecular complex localisation to telomere
Parent terms: is a establishment of localization; part of macromolecule localization
Aspect: biological process
Evidence codes: IEA electronic annotation; ISO sequence orthology

Genes annotated directly (1):
- Atm (ataxia telangiectasia mutated): involved in, IEA; ISO
